# Human immunodeficiency virus infection

Organism: Homo sapiens
Source: miEAA, MNDR precursor

microRNAs (20):
- hsa-mir-101-1
- hsa-mir-101-2
- hsa-mir-122
- hsa-mir-125b-1
- hsa-mir-125b-2
- hsa-mir-132
- hsa-mir-146a
- hsa-mir-150
- hsa-mir-155
- hsa-mir-182
- hsa-mir-21
- hsa-mir-217
- hsa-mir-221
- hsa-mir-222
- hsa-mir-223
- hsa-mir-28
- hsa-mir-29a
- hsa-mir-382
- hsa-mir-9-1
- hsa-mir-9-2
